Disease: articulation disorder
Species: Rattus norvegicus
Database: Rat Genome Database disease ontology annotations
Description: A speech disorder that involves mispronouncing speech sounds by omitting, distorting, substituting, or adding sounds which can make speech difficult to understand.
Identifier: DOID:4186
Synonyms: articulation disorders; articulation impairment; developmental articulation disorder; developmental articulation disorders; disarticulation disorder; disarticulation disorders
Parent terms: is a speech disorder
Child terms with annotated genes: stuttering (7); Dysarthria (111)
Evidence codes: ISO sequence orthology

Genes annotated directly (2):
- Foxp2 (forkhead box P2): ISO PMID:20923434
- Cntnap2 (contactin associated protein 2): susceptibility, ISO PMID:25895914

Shown not to apply (1):
- Foxp2 : no association, ISO PMID:20923434

Further genes annotated to more specific terms (117):
Atp7b, Atp1a3, Irf2bpl, Smc1a, Abca2, Bdp1, Cacna1a, Pmpcb, Tubb4a, Spg11, Pmm2, Kcnc3, Cln5, Gnao1, Rrm2b, Mettl23, Ttc19, Abcd4, C1h19orf12, Snapc4, Ercc4, Unc13a, Mre11, Myorg, Setx,
Scn8a, Coq8a, Synj1, Cdk5rap2, F5, Slc17a5, Ap4e1, Rtn4ip1, Myh7, Htra1, Mapk8ip3, Echs1, Eif2ak1, Kmt2d, Fitm2, Polr3b, Armc3, Hars1, Elovl5, Rab3a, Prx, Sbds, Cplane1, Polr3a, Tafazzin,
Lztr1, Stub1, Actl6a, Tanc2, Ryr1, Pnpla6, Chd2, Chchd10, Tango2, Abca4, Surf1, Capn1, Itpr1, Neb, Tbc1d24, Rere, Fus, Thap1, Npc1, Ankrd11, Elovl4, Lama2, Kcnc1, Prickle2, Kmt2b,
Aldh18a1, Pde8b, Set, Rai1, Syncrip, Tmtc4, Adcy5, Spast, Sacs, Phip, Eif2ak2, Skor2, Ppp2r5c, Ctnnb1, Actb, Lrp5, Polg, Gnb1, Adgrv1, Atm, Spop, Efl1, Nudt2, Atp13a2, Fa2h,
Aars2, Cacna1g, Gnal, Dmd, Als2, Tardbp, Fbn2, Pmpca, Scn2a, Cpt2, Kmt2a, Rnaseh1, Syne1, Arfgef1, Twnk, Ebf3, Nus1
